Amphilophus labiatus: curated Gene Ontology annotations
Source: UniProt-GOA
Evidence codes: ISS sequence or structural similarity

mitochondrial inner membrane (cellular component, GO:0005743)
- mt-cyb (Cytochrome b): located in, ISS
